LCK
Homo sapiens, Harmonizome dataset Kinase Library Tyrosine Kinome Atlas

LCK proto-oncogene, Src family tyrosine kinase. This gene is a member of the Src family of protein tyrosine kinases (PTKs). The encoded protein is a key signaling molecule in the selection and maturation of developing T-cells. It contains N-terminal sites for myristylation and palmitylation, a PTK domain, and SH2 and SH3 domains which are involved in mediating protein-protein interactions with phosphotyrosine-containing and proline-rich motifs, respectively. The protein localizes to the plasma membrane and pericentrosomal vesicles, and binds to cell surface receptors, including CD4 and CD8, and other signaling molecules. Multiple alternatively spliced variants, encoding the same protein, have been described. [provided by RefSeq, Jul 2008] (NCBI Entrez Gene Database, 3932)

Set type: kinase
Association: substrate-kinase associations from high-thorughput and low-thoroughput phosphoproteomics data
Measurement: protein expression by mass spectrometry

Genes (100):
LANCL1 CSNK2A2 ARHGEF15 KAT2B MAGI1 LILRB1 PCYOX1 ANKRD26 DAPP1 LOC102725035 RFTN1 LSM14B VCP MCC PHKB PDCD4 ABCC2 FHIT RBM25 RRM1 FBXO9 MTHFD1L KAT2A ELP3 UBE2E1
UBE2E3 UBE2E2 EXPH5 SCAF8 ARAP3 ZCCHC3 MACO1 ZNF512 RABGAP1L DPH6 DOK3 CYP19A1 LILRB2 CHERP GTF2E1 TRIP11 PLCL2 CLEC12B PPBP VPS35 NYAP2 JUN PILRA FCRL6 TCHP
SIPA1L1 RPL36AL TEX2 PRMT3 DAB1 TENT4A SMG8 EPB41L5 FAM168A KLC3 GMPPA FKBP6 MTMR10 AHCY IKZF3 LY6G6F CEP89 VPS28 MS4A2 TIMM44 CHD2 PAFAH1B1 NCKAP5 LRBA RAC1
PPP1R11 EPHA7 ACBD3 TBL1XR1 PSMA8 LNPEP TGFB1I1 LRPPRC ACAP2 RRM2 ASPM RGS10 FCMR PBX2 N4BP3 NFYA GRIN2B N4BP2 HNRNPA0 AP1B1 DTD2 SRP14 COX4I1 PRRC2B PTPRB
